Organism: Xenopus tropicalis
Source: Gene Ontology annotations
Aspect: biological process
Evidence codes: IBA biological aspect of ancestor; IEA electronic annotation; ISS sequence or structural similarity

Genes annotated directly (3):
- aasdhppt (aminoadipate-semialdehyde dehydrogenase-phosphopantetheinyl transferase): involved in, IBA
- aldh1l1 (aldehyde dehydrogenase 1 family member L1): acts upstream of or within, IEA; ISS
- aldh1l2 (aldehyde dehydrogenase 1 family member L2): acts upstream of or within, IEA

GO term: 10-formyltetrahydrofolate catabolic process
The chemical reactions and pathways resulting in the breakdown of 10-formyltetrahydrofolate, the formylated derivative of tetrahydrofolate.
Identifier: GO:0009258
Synonyms: 10-formyl-THF catabolic process; 10-formyl-THF catabolism; 10-formyltetrahydrofolate breakdown; 10-formyltetrahydrofolate catabolism; 10-formyltetrahydrofolate degradation
Parent terms: is a 10-formyltetrahydrofolate metabolic process; is a folic acid-containing compound catabolic process; is a dicarboxylic acid catabolic process
